iModulon: BW25113 iModulon
Species: Escherichia coli K-12 MG1655
Database: iModulonDB, dataset precise815
Category: Strain Difference
Method: independent component analysis of an RNA expression compendium
Expression variance explained: 0.13%

Member genes:
- araD (b0061): L-ribulose-5-phosphate 4-epimerase AraD [Carbohydrate transport and metabolism]
- araA (b0062): L-arabinose isomerase [Carbohydrate transport and metabolism]
- araB (b0063): ribulokinase [Nucleotide transport and metabolism]
- lacZ (b0344): beta-galactosidase [Carbohydrate transport and metabolism]
- mhpC (b0349): 2-hydroxy-6-ketonona-2,4-dienedioate hydrolase [Function unknown]
- mhpD (b0350): 2-hydroxypentadienoate hydratase [Secondary metabolites biosynthesis, transport, and catabolism]
- mhpF (b0351): acetaldehyde dehydrogenase (acylating) [Secondary metabolites biosynthesis, transport, and catabolism]
- mhpE (b0352): 4-hydroxy-2-oxovalerate aldolase [Amino acid transport and metabolism]
- borD (b0557): DLP12 prophage; prophage lipoprotein BorD [Function unknown]
- fabA (b0954): beta-hydroxyacyl-acyl carrier protein dehydratase/isomerase [Lipid transport and metabolism]
- nac (b1988): DNA-binding transcriptional dual regulator Nac [Transcription]
- fabB (b2323): beta-ketoacyl-[acyl carrier protein] synthase I [Lipid transport and metabolism]
- pheA (b2599): fused chorismate mutase/prephenate dehydratase [Amino acid transport and metabolism]
- yqfA (b2899): hemolysin-III family protein [Function unknown]
- pyrE (b3642): orotate phosphoribosyltransferase [Nucleotide transport and metabolism]
- tabA (b4252): DUF386 domain-containing toxin-antitoxin biofilm protein TabA [Carbohydrate transport and metabolism]
- yjgL (b4253): protein YjgL
- hsdR (b4350): type I restriction enzyme EcoKI endonuclease component [Replication, recombination and repair]
- yjjB (b4363): putative succinate exporter YjjB [Function unknown]
